RNA 7-methylguanosine cap binding
Gallus gallus, Gene Ontology annotations

Binding to a 7-methylguanosine group added cotranscriptionally to the 5' end of RNA molecules transcribed by polymerase II.

Identifier: GO:0000340
Synonyms: RNA m7G cap binding
Parent terms: is a RNA cap binding
Aspect: molecular function
Evidence codes: IBA biological aspect of ancestor; IEA electronic annotation; ISS sequence or structural similarity

Genes annotated directly (9):
- NCBP3 (nuclear cap binding subunit 3): enables, IEA; ISS
- GEMIN5 (gem nuclear organelle associated protein 5): enables, IEA
- EIF4E2 (eukaryotic translation initiation factor 4E family member 2): enables, IBA; IEA
- EIF4E1B (eukaryotic translation initiation factor 4E family member 1B): enables, IBA
- AGO2 (argonaute 2, RISC catalytic component): enables, IEA
- LOC422214 (nuclear cap binding protein subunit 2, 20kDa): enables, ISS; IBA
- EIF4E3 (eukaryotic translation initiation factor 4E family member 3): enables, IBA
- DCPS (decapping enzyme, scavenger): enables, IBA; IEA
- LARP1 (La ribonucleoprotein domain family member 1): enables, IEA
